# SNW1

Organism: Homo sapiens
Source: miEAA, miRTarBase mature

microRNAs (19):
hsa-let-7c-5p, hsa-miR-1208, hsa-miR-1304-3p, hsa-miR-141-5p, hsa-miR-203a-5p, hsa-miR-3170, hsa-miR-4318, hsa-miR-4691-5p, hsa-miR-5193, hsa-miR-5572, hsa-miR-660-3p, hsa-miR-6737-5p, hsa-miR-6749-3p, hsa-miR-6760-3p, hsa-miR-6792-3p, hsa-miR-6812-5p, hsa-miR-6819-5p, hsa-miR-6855-5p, hsa-miR-92a-1-5p
